# X-linked keratosis follicularis spinulosa decalvans

Organism: Homo sapiens
Source: Alliance of Genome Resources disease annotations
Evidence codes: IAGP association of genotype and phenotype

A keratosis follicularis spinulosa decalvans that has material basis in mutation in the MBTPS2 gene.

Associated genes (1):
- MBTPS2 (membrane bound transcription factor peptidase, site 2): implicated, IAGP

Identifier: DOID:0080754
Synonyms: keratosis follicularis spinulosa decalvans cum ophiasi; KFSDX
Parent terms: is a X-linked recessive disease; is a keratosis follicularis spinulosa decalvans
